negative regulation of entry into reproductive diapause
Drosophila melanogaster, Gene Ontology annotations

Any process that stops, prevents, or reduces the frequency, rate or extent of the dormancy process that results in entry into reproductive diapause. Reproductive diapause is a form of diapause where the organism itself will remain fully active, including feeding and other routine activities, but the reproductive organs experience a tissue-specific reduction in metabolism, with characteristic triggering and releasing stimuli.

Identifier: GO:0061964
Parent terms: is a negative regulation of developmental process; is a regulation of entry into reproductive diapause
Regulates: negatively regulates entry into reproductive diapause
Aspect: biological process
Evidence codes: IMP mutant phenotype

Genes annotated directly (5):
- InR (Insulin-like receptor): involved in, IMP PMID:27689881
- Ilp3 (Insulin-like peptide 3): involved in, IMP PMID:27689881
- chico (chico): involved in, IMP PMID:27689881
- Ilp5 (Insulin-like peptide 5): involved in, IMP PMID:27689881
- Ilp2 (Insulin-like peptide 2): involved in, IMP PMID:27689881
